embryonic axis specification (GO:0000578)
Caenorhabditis elegans, WormEnrichr library Coexpression Predicted GO Biological Process 2018

Set type: genes predicted for the term from their co-expression with genes already linked to it

Genes (140):
- abi-1 (SH3 domain-containing protein)
- act-2 (Actin-2)
- air-1 (Aurora kinase)
- aka-1 (FYVE-type domain-containing protein)
- ani-1 (Anillin-like protein 1)
- apr-1 (Adenomatous polyposis coli protein;Adenomatous polyposis coli protein-related protein 1)
- ari-1.4 (Ariadne domain-containing protein;RBR-type E3 ubiquitin transferase)
- atx-3 (Ataxin-3 homolog)
- bath-42 (BTB and MATH domain-containing protein 42)
- C04B4.2 (EF-hand domain-containing protein)
- cdc-25.1 (M-phase inducer phosphatase cdc-25.1)
- cdc-48.1 (Transitional endoplasmic reticulum ATPase homolog 1)
- ced-2 (Cell death abnormality protein 2;SH3 domain-containing protein)
- ced-3 (Cell death protein 3 subunit p17)
- cgh-1 (ATP-dependent RNA helicase cgh-1)
- chin-1 (Chimerin 2)
- cpb-3 (Cytoplasmic polyadenylation element-binding protein 3)
- cpg-1 (Chondroitin proteoglycan 1)
- cpna-3 (VWFA domain-containing protein)
- crml-1 (CARMIL pleckstrin homology domain-containing protein)
- cyb-2.1 (G2/mitotic-specific cyclin-B)
- cyb-2.2 (Cyclin N-terminal domain-containing protein)
- cye-1 (G1/S-specific cyclin-E)
- cyk-4 (Rac GTPase-activating protein 1)
- czw-1 (Centromere/kinetochore protein zw10 homolog)
- daf-18 (Phosphatidylinositol 3,4,5-trisphosphate 3-phosphatase and dual-specificity protein phosphatase daf-18)
- drp-1 (Dynamin-1-like protein drp-1)
- drsh-1 (Ribonuclease 3)
- dscc-1 (Sister chromatid cohesion protein DCC1)
- edc-3 (DFDF domain-containing protein)
- efl-1 (E2F/DP family winged-helix DNA-binding domain-containing protein)
- eif-2A (Eukaryotic translation initiation factor 2A)
- ergo-1 (Piwi domain-containing protein;Piwi-like protein ergo-1)
- F52B5.2 (Protein kinase domain-containing protein)
- fem-2 (Protein phosphatase fem-2)
- fem-3 (Sex-determination protein fem-3)
- fsn-1 (F-box/SPRY domain-containing protein 1)
- gla-3 (C3H1-type domain-containing protein)
- gld-3 (Defective in germ line development protein 3)
- glp-1 (glp-1/Notch intracellular domain)
- gon-14 (HAT C-terminal dimerization domain-containing protein)
- gon-4 (GON-4-like protein)
- gpd-1 (Glyceraldehyde-3-phosphate dehydrogenase 1)
- gpd-4 (Glyceraldehyde-3-phosphate dehydrogenase 4)
- hat-1 (Histone acetyltransferase type B catalytic subunit)
- hcp-1 (HoloCentric chromosome binding Protein)
- hira-1 (Protein HIRA;Protein HIRA-like C-terminal domain-containing protein)
- hop-1 (Presenilin hop-1)
- hrde-1 (Argonaute protein hrde-1)
- hsr-9 (Protein hsr-9)
- hxk-1 (Phosphotransferase)
- icp-1 (Inner centromere protein ARK-binding domain-containing protein)
- ifet-1 (Translational repressor ifet-1)
- ima-1 (Importin subunit alpha-1)
- ima-2 (Importin subunit alpha-2)
- imb-2 (Importin N-terminal domain-containing protein)
- inx-14 (Innexin-14)
- inx-22 (Innexin)
- isw-1 (Chromatin-remodeling complex ATPase chain isw-1)
- K12D12.5 (RNase H domain-containing protein)
- kin-4 (non-specific serine/threonine protein kinase)
- lex-1 (Tat-binding homolog 7)
- lin-54 (CRC domain-containing protein;Protein lin-54)
- marc-3 (E3 ubiquitin-protein ligase marc-3)
- mcm-10 (Protein MCM10 homolog)
- mcm-4 (DNA replication licensing factor mcm-4)
- mcm-7 (DNA replication licensing factor MCM7)
- meg-1 (Protein meg-1)
- meg-2 (Protein meg-2)
- meg-3 (uncharacterized protein)
- meg-4 (J domain-containing protein)
- mei-1 (Meiotic spindle formation protein mei-1)
- mes-1 (Protein mes-1)
- mes-4 (Histone-lysine N-methyltransferase mes-4)
- mex-1 (C3H1-type domain-containing protein)
- mex-5 (Zinc finger protein mex-5)
- mex-6 (Zinc finger protein mex-6)
- mre-11 (Double-strand break repair protein mre-11)
- mrp-4 (Multidrug resistance-associated protein 1)
- mut-7 (Exonuclease mut-7)
- nasp-2 (Tetratricopeptide SHNi-TPR domain-containing protein)
- nmy-2 (Myosin-11)
- nos-1 (Nanos-type domain-containing protein)
- npp-10 (Nuclear pore complex protein Nup98)
- npp-14 (Nuclear pore complex protein 14)
- npp-8 (Nucleoporin Nup133/Nup155-like C-terminal domain-containing protein;Nucleoporin Nup133/Nup155-like N-terminal domain-containing protein;Nucleoporin_N domain-containing protein)
- npp-9 (Nuclear Pore complex Protein)
- ntl-2.2 (NOT2/NOT3/NOT5 C-terminal domain-containing protein)
- oma-2 (CCCH-type zinc finger protein oma-2)
- orc-1 (Origin recognition complex subunit 1)
- patr-1 (Protein PAT1 homolog 1)
- pgap-1 (GPI inositol-deacylase)
- pgm-3 (Phosphoacetylglucosamine mutase)
- pie-1 (Pharynx and intestine in excess protein 1)
- pig-1 (Maternal embryonic leucine zipper kinase)
- pigv-1 (GPI mannosyltransferase pigv-1)
- plk-1 (Serine/threonine-protein kinase plk-1)
- pold-1 (DNA polymerase delta catalytic subunit)
- pole-1 (DNA polymerase epsilon catalytic subunit)
- pos-1 (RNA-binding protein pos-1)
- ptr-2 (SSD domain-containing protein)
- puf-3 (PUM-HD domain-containing protein)
- puf-5 (Pumilio domain-containing protein 5)
- puf-6 (Pumilio domain-containing protein 6)
- pup-2 (PAP-associated domain-containing protein)
- rad-51 (DNA repair protein RAD51 homolog)
- ran-1 (GTP-binding nuclear protein ran-1)
- rcor-1 (REST corepressor rcor-1)
- rga-3 (Rho-GAP domain-containing protein)
- rnp-8 (RRM domain-containing protein)
- rnr-1 (Ribonucleoside-diphosphate reductase large subunit)
- rpt-1 (26S proteasome regulatory subunit 7)
- samp-1 (Transmembrane protein 201 homolog)
- scc-1 (Sister chromatid cohesion protein 1)
- sin-3 (Paired amphipathic helix protein sin-3)
- snpc-1.2 (SNAPc (Small Nuclear RNA Activating Complex) homolog)
- spn-4 (RRM domain-containing protein)
- sqv-5 (Chondroitin sulfate synthase sqv-5;Hexosyltransferase)
- srgp-1 (Rho-GAP domain-containing protein)
- sun-1 (Sun domain-containing protein 1)
- sup-17 (Disintegrin and metalloproteinase domain-containing protein 10 homolog)
- tbc-2 (PH domain-containing protein)
- tbp-1 (TATA-box-binding protein)
- tdpt-1 (5'-tyrosyl-DNA phosphodiesterase)
- tim-1 (Protein timeless homolog)
- uba-1 (E1 ubiquitin-activating enzyme)
- ufd-3 (PUL domain-containing protein;Ubiquitin fusion degradation protein 3 homolog)
- unc-59 (Septin)
- unc-71 (Disintegrin and metalloproteinase domain-containing protein unc-71)
- usip-1 (U6 snRNA-specific terminal uridylyltransferase)
- usp28 (USP domain-containing protein;putative ubiquitin carboxyl-terminal hydrolase K02C4.3)
- vps-39 (CNH domain-containing protein;Vacuolar protein sorting-associated protein 39 homolog)
- wee-1.3 (Membrane-associated tyrosine- and threonine-specific cdc2-inhibitory kinase wee-1.3)
- zen-4 (Kinesin-like protein)
- zif-1 (Zinc finger-interacting factor 1)
- zipt-7.1 (Zinc transporter zipt-7.1)
- ztf-8 (C2H2-type domain-containing protein)
- zwl-1 (Protein zwilch homolog)
- zyg-11 (Early embryogenesis protein zyg-11)
- zyg-12 (Zygote defective protein 12)
